# GOBP_POSITIVE_REGULATION_OF_DNA_CATABOLIC_PROCESS

Organism: Mus musculus
Source: MSigDB 2026.2.Mm, GO biological process

positive regulation of DNA catabolic process

Members (8):
- Atm (ataxia telangiectasia mutated)
- Bax (BCL2-associated X protein)
- Casp3 (caspase 3)
- Endog (endonuclease G)
- Gata5 (GATA binding protein 5)
- Hsf1 (heat shock factor 1)
- Igfbp3 (insulin-like growth factor binding protein 3)
- Il6 (interleukin 6)

Exact source: GO:1903626
